# clonorchiasis

Organism: Rattus norvegicus
Source: Alliance of Genome Resources disease annotations
Evidence codes: IEA electronic annotation; IEP expression pattern

A parasitic helminthiasis infectious disease that involves parasitic infection of the bile ducts of the liver by Clonorchis sinensis. The symptoms include abdominal pain, nausea, diarrhea, and eosinophilia. In long-standing infections, cholangitis, cholelithiasis, pancreatitis, and cholangiocarcinoma can develop.

Associated genes (3):
- Il33 (interleukin 33): marker via orthology, IEA based on IL33 (Hsa)
- Faslg (Fas ligand): marker, IEP PMID:18427836 | marker via orthology, IEA based on FASLG (Hsa)
- Fas (Fas cell surface death receptor): marker, IEP PMID:18427836 | marker via orthology, IEA based on FAS (Hsa)

Identifier: DOID:13767
Synonyms: oriental liver fluke disease
Parent terms: is a liver disease; is a parasitic helminthiasis infectious disease
